Cholangitis
Homo sapiens, DisGeNET, curated associations

UMLS: C0008311
Class: Disease or Syndrome

Associated genes (7):
- ABCB4 (ATP binding cassette subfamily B member 4): score 0.41; CTD; 1 papers
- COL1A1 (collagen type I alpha 1 chain): score 0.30; CTD; 1 papers
- EGR1 (early growth response 1): score 0.30; CTD; 1 papers
- ITGB6 (integrin subunit beta 6): score 0.30; CTD; 1 papers
- KRT19 (keratin 19): score 0.30; CTD; 1 papers
- TGFB2 (transforming growth factor beta 2): score 0.30; CTD; 1 papers
- TIMP1 (TIMP metallopeptidase inhibitor 1): score 0.30; CTD; 1 papers
